# mmu-miR-466g

Organism: Mus musculus
Source: DIANA-TarBase v9

Targets supported by HITS-CLIP (4):
Rad50, Iffo2, Samtor, Heg1
